GO term: complement activation, lectin pathway
Species: Xenopus laevis
Database: Gene Ontology annotations
Description: Any process involved in the activation of any of the steps of the lectin pathway of the complement cascade which allows for the direct killing of microbes and the regulation of other immune processes.
Identifier: GO:0001867
Synonyms: complement cascade, lectin pathway
Parent terms: is a complement activation; is a innate immune response
Aspect: biological process
Evidence codes: ISS sequence or structural similarity

Genes annotated directly: acts upstream of or within, ISS (4):
- c3.L (complement C3 L homeolog)
- colec11.L (collectin subfamily member 11 L homeolog)
- fcn1.L (ficolin 1 L homeolog)
- fcn1.S (ficolin 1 S homeolog)
